positive regulation of memory T cell activation
Mus musculus, Gene Ontology annotations

Any process that activates or increases the frequency, rate or extent of memory T cell activation.

Identifier: GO:2000568
Parent terms: is a positive regulation of T cell activation; is a regulation of memory T cell activation
Regulates: positively regulates memory T cell activation
Aspect: biological process
Evidence codes: IDA direct assay; IMP mutant phenotype

Genes annotated directly (2):
- Cyrib (CYFIP related Rac1 interactor B): involved in, IDA PMID:22522492
- Tnfsf4 (tumor necrosis factor (ligand) superfamily, member 4): involved in, IMP PMID:12496423
